Organism: Canis lupus familiaris
Source: Gene Ontology annotations
Aspect: biological process
Evidence codes: IBA biological aspect of ancestor; IEA electronic annotation; ISS sequence or structural similarity

Genes annotated directly (3):
- CCL25 (C-C motif chemokine ligand 25): involved in, IEA; IBA
- CCL3 (chemokine (C-C motif) ligand 3): involved in, ISS
- CCL5 (C-C motif chemokine ligand 5): involved in, IEA; IBA

Genes annotated directly: involved in, IEA (5):
- CCL16 (C-C motif chemokine ligand 16)
- CCL1 (C-C motif chemokine ligand 1)
- CCL21 (C-C motif chemokine ligand 21)
- CX3CL1 (C-X3-C motif chemokine ligand 1)
- CCL13 (chemokine (C-C motif) ligand 13)

Genes annotated directly: involved in, IBA; IEA (11):
- CCL19 (C-C motif chemokine ligand 19)
- CCL2 (C-C motif chemokine ligand 2)
- CCL22 (C-C motif chemokine ligand 22)
- CCL24 (C-C motif chemokine ligand 24)
- CCL26 (C-C motif chemokine ligand 26)
- CCL4 (chemokine (C-C motif) ligand 4)
- CCL7 (C-C motif chemokine ligand 7)
- CCL8 (C-C motif chemokine ligand 8)
- LGALS3 (galectin 3)
- LOC480601 (regakine-1-like)
- SCG2 (secretogranin II)

GO term: eosinophil chemotaxis
The movement of an eosinophil in response to an external stimulus.
Identifier: GO:0048245
Parent terms: is a granulocyte chemotaxis; is a eosinophil migration
